Organism: Homo sapiens
Source: Harmonizome dataset Reactome Pathways 2024
Set type: pathway
Association: protein-pathway associations from curated pathways
Measurement: association by literature curation

Genes (11):
CBL, IL6, IL6R, IL6ST, JAK1, JAK2, PTPN11, SOCS3, STAT1, STAT3, TYK2

Gene set: Interleukin-6 signaling
Link: https://reactome.org/PathwayBrowser/#/R-HSA-1059683
